Gene signatures from one study
Organism: Homo sapiens
Source: MSigDB 2026.2.Hs, chemical and genetic perturbations
Publication: Foster SL et al., PMID 17538624
Datasets: GSE7348

Toll-like receptors (TLRs) induce a multi-component inflammatory response that must be tightly regulated to avoid tissue damage. Most known regulatory mechanisms target TLR signalling pathways and thus broadly inhibit multiple aspects of the inflammatory response. Given the functional diversity of TLR-induced genes, we proposed that additional, gene-specific regulatory mechanisms exist to allow individual aspects of the TLR-induced response to be differentially regulated. Using an in vitro system of lipopolysaccharide tolerance in murine macrophages, we show that TLR-induced genes fall into two categories on the basis of their functions and regulatory requirements. We demonstrate that representatives from the two classes acquire distinct patterns of TLR-induced chromatin modifications. These gene-specific chromatin modifications are associated with transient silencing of one class of genes, which includes pro-inflammatory mediators, and priming of the second class, which includes antimicrobial effectors. These findings illustrate an adaptive response in macrophages and reveal component-specific regulation of inflammation.

FOSTER_TOLERANT_MACROPHAGE_DN
Class NT (non-tolerizable) genes: induced during the first LPS stimulation and induced at equal or greater degree in tolerant macrophages (as defined by (N+L)/(T+L) ≤ 1). Source: Table 1S: Class NT genes: (N+L)/(T+L) <=1. Study organism: Mus musculus.
167 genes: NAIP, MS4A6A, C3orf70, TRAF3, TRIM23, BTG3, ORAI2, ID3, CEP85L, WNK2, PHLPP1, ELL2, SLC31A2, GPR61, SPATA31F1, GPR18, SLC7A8, HILPDA, SLC7A2, LMO4, TGFBI, ZDHHC2, JAG1, PITX1, SMAD7, ZC3H12C, ARHGAP8, AGTRAP, PPP3CC, PIK3AP1, F10, FPR1, MTHFD2, CFB, ZNF878, RNASET2, ISG20, PLPP1, SLC25A37, XAF1, SLC31A1, PSMD10, CST7, HP, LCN2, PRDX5, PVR, ADHFE1, ASS1, SLFN12, TENT5C, SLX4IP, KPNA4, SERPINB9, CLEC4E, CXCL9, IGHG1, RGS1, PTGES, CXADR, SPIC, SGK1, THBS1, IRF7, ZDHHC18, SLC7A11, STAT1, TMCC3, RHO, GPR148, HLA-B, ITGAL, RTN4R, CD200, IGSF6, SLC13A3, CYCS, NAV2, RAB20, DCBLD2, SMG1, RBPMS, ANKRD66, RNF149, FGL2, ORM1, BAK1, ID2, LRRC8C, CLMP, CFAP210, IFT57, TNFRSF1B, NUPR1, TMEM178A, FPR2, ZFAND3, C9orf43, IQSEC2, ETF1, ACSL1, CCL8, GOSR1, ADORA2A, RASGRP1, MCHR1, MCOLN2, DNAJC1, RAB10, CLN5, MIR4435-2HG, IFRD1, MET, AOAH, IL18BP, MARCHF5, SLC16A3, BST2, MREG, GALNT15, PPFIA3, FAM111A, MSR1, SLAMF9, TANK, CP, SMAD6, IL1RN, CDC42EP2, SELL, VN1R17P, GPR33, GEM, OAS3, CCDC71L, RAB32, LOX, PLPP3, CD38, IFI44, BRDT, SELENOW, BST1, IRAK3, ELK3, SYK, GLRX, TREML2, FABP7, FABP3, NRIP2, ATXN7L1, RGL1, RIOK3, PRKRIP1, PGAP2, CCDC68, TSPO, SMURF1, FBRSL1, PEDS1, MTDH, PPM1H, MARCO, TXNRD1, LRRC4, CTTN

FOSTER_TOLERANT_MACROPHAGE_UP
Class T (tolerizable) genes: induced during the first LPS stimulation and not re-induced or induced to a much lesser degree in tolerant macrophages (as defined by (N+L)/(T+L) > 3). Source: Table 1S: Class T genes: (N+L)/(T+L) > 3. Study organism: Mus musculus.
415 genes: SHFL, AIDA, CCND2, ENTR1, MXD1, CITED2, PPA1, SERPINA3, NFXL1, ITPKB, KATNA1, MFSD6L, RHBDF2, ATP9B, ZC3H7A, OTUD1, MARCHF5, SP110, CSF1, SEPTIN11, RAC3, FOXP1, SLFN5, ETNK1, IL12B, LPAR1, MYO10, MT1F, ODC1, ZDHHC21, F2R, RCN1, TUBB6, S100A10, TMEM219, HMGN3, CD86, ST6GALNAC4, TBC1D13, USP12, SLC12A4, LANCL2, IL15, TPST1, FEZ2, PPFIBP1, MTMR14, VCAN, MX1, ADAP2, CP, LMNA, GRAMD1A, ENDOD1, RBL1, MAFK, INPP1, TRIP10, IQSEC2, SELP, HHEX, TNFSF10, ZEB1, RND3, GCNT2, PPP1R15B, TLR3, GYPC, RIGI, FLNB, TLE3, ZFP36, DGKA, NFIL3, JUNB, PTPRD, COL18A1, NFKBID, DUSP14, PRPF4, N4BP1, CXCL11, IRGM, SRC, ASB13, ENG, SNN, SLFN13, TAB2, RHOH, GSPT1, STAT5A, IL15RA, LUZP1, SLC44A1, SDC4, DAAM1, FOXP4, PLAUR, TAL1, NEK6, POU3F1, SOCS3, PTX3, PDLIM5, EXOC3L4, CTSC, MYADM, RANBP2, CPAP, FAM32A, NFKBIZ, PHLDB1, NOD1, DLL1, PDZK1IP1, SLFN12, UACA, OLR1, MALT1, TENT4A, CD40, ARID5A, ZNRF3, RNF125, TRIM26, FAS, TMTC2, BFAR, GNB4, SLC30A1, FAM241A, EZR, MT1X, IKZF1, TNFSF9, PIM1, NUP58, TNFAIP3, NCOA7, SLCO3A1, MAP2K4, PLEKHF2, MTUS1, NFIX, USP25, ADGRG6, CASP7, PLOD2, PARP8, DCP2, DCP1A, MED13L, B4GALT5, TASOR2, CNN3, PLEKHA4, SPATA13, CD83, AGRN, SCHIP1, SOCS1, HDC, TNFSF4, TJP2, DNAJA2, CASP12, MAPKBP1, SPRED1, EXT1, MITD1, ARMC8, GDA, NIBAN1, ARL4A, F11R, ILRUN, PNPT1, SPSB1, FMR1, PRR5L, TNFSF8, APAF1, RFFL, UBASH3B, NLRC5, GCA, COL27A1, ITGB8, ERRFI1, PARP14, FSCN1, IL4I1, CEPT1, TNFRSF12A, PLEKHA2, XKR8, TRIM21, CXCL3, USP42, AREL1, SLC16A1, IRF2, FNBP4, PCGF5, FANCC, MPP7, PHIP, KPNA3, DUSP2, RAP2C, KHDRBS1, TIPARP, CSRNP1, ZUP1, TIAM1, CHD7, SLC45A3, DUSP16, SPHK1, SFPQ, ADGRL2, ZBTB32, UPP1, MOB3B, ADAMTS4, SECTM1, PRKX, GBP4, CEBPD, CGAS, NOTCH1, GPSM2, IL13RA1, BATF2, LCP2, ABTB2, MINPP1, DGKH, PLA2G4A, CEMIP2, CHST11, AEBP2, IFI16, ANGPT1, STX6, TMA16, AKT3, TLK2, RIPK2, IL18, RMDN3, DENND1B, SEC24B, TCF4, DUSP5, TMEM229B, CEND1, FMNL2, FKBP5, CACNB3, RILPL1, PDE4B, ZNF281, RCAN1, NFKB1, TOR1AIP2, TPBG, SOCS2, GBP6, GPR84, GJA1, NSD3, JARID2, MTMR7, LRCH1, HSPA1B, CAMK2D, TAGAP, JAK2, CMTM6, WDR43, ETV3, MIR155HG, IGSF9, VCAM1, CA2, SLC2A6, SETDB2, VCPIP1, ITGAV, MMP13, VEZT, ZBTB8A, HBEGF, SLC39A14, DAXX, SNX10, BLTP1, AIM2, RND1, CHD1, KREMEN1, ZNF800, SLC30A4, MGAT4A, OGFRL1, LCK, SLC4A7, IL4R, TANC1, HOPX, PIK3R6, GOLGA3, WDR59, LIPG, CH25H, RGS16, TMEM171, SERTAD1, TUT7, CDKN1A, ARHGAP26, FOS, HIVEP2, PLAGL1, SAMHD1, SGK3, NOS2, XRN1, CREB5, LNPK, NR3C1, GLIPR2, PTPRJ, DRAM1, NECTIN4, SOCS7, ETV6, TRAF1, JDP2, ZYX, MACIR, GK, CCL22, ARHGEF3, ALCAM, WHAMM, PRPF38A, IL6, FZD1, TRA2A, GNG4, GNA15, KLF7, TNC, PTGS2, NECTIN2, CAV1, TMEM50B, TMEM243, BCL3, PDSS1, TBC1D1, PML, SEMA4C, PHC2, CDC50A, REL, TPM4, NOC4L, ICOSLG, NOCT, SRSF3, SHISA3, PFKFB3, FILIP1L, MTFR2, MIER3, ATP10A, PMEPA1, TRAF3IP2, NAMPT, MCF2L, IFIH1, HOMER1, SERPINE1, CDS1, TET2, IL33, ARF4, FZD5, MMD, ATP11B, STAT3, CTNNAL1, SYNE3, FRMD4A, GADD45G, GRK3, EDN1, IL10, AFF1, KAT6A, PPM1K, SLC9D1, RAI14, MAP3K8, BCL9, CD69, LHX2, SERTAD3, RIN2, IL1B, LRRFIP1
